Organism: Homo sapiens
Source: Harmonizome dataset GO Molecular Function Annotations 2025
Set type: molecular function
Association: gene-molecular function associations from curated gene annotations
Measurement: association by literature curation

Genes (7):
- ELOVL4 (ELOVL fatty acid elongase 4)
- ELOVL5 (ELOVL fatty acid elongase 5)
- ELOVL1 (ELOVL fatty acid elongase 1)
- ELOVL7 (ELOVL fatty acid elongase 7)
- ELOVL3 (ELOVL fatty acid elongase 3)
- ELOVL2 (ELOVL fatty acid elongase 2)
- ELOVL6 (ELOVL fatty acid elongase 6)

Set: fatty acid elongase activity
Catalysis of the reaction: fatty acid (C-16 or longer) + 2-C = fatty acid (C-16 or longer + 2-C). (Gene Ontology, GO_0009922)
Link: http://amigo.geneontology.org/amigo/term/GO:0009922
